Penile Neoplasms
Homo sapiens, DisGeNET, all sources

UMLS: C0030849
Class: Neoplastic Process

Score 0.3 or more (4):
- HRAS (HRas proto-oncogene, GTPase)
- KRAS (KRas proto-oncogene, GTPase)
- PIK3CA (phosphatidylinositol-4,5-bisphosphate 3-kinase catalytic subunit alpha)
- TP53 (tumor protein p53)

Score below 0.1, mostly text-mined (2):
THBS1, RASSF1
